microRNA set: Syt3
Species: Mus musculus
Database: miEAA, miRTarBase mature

microRNAs (1):
mmu-miR-15a-5p
